# CCCI-01

Organism: Homo sapiens
Source: Probes & Drugs

Targets (5):
- LMNA (lamin A/C): biochemical pActivity 4.7
- NFKB1 (nuclear factor kappa B subunit 1): biochemical pActivity 5.55
- NFKB2 (nuclear factor kappa B subunit 2): biochemical pActivity 5.55
- RELA (RELA proto-oncogene, NF-kB subunit): biochemical pActivity 5.55
- TGR: biochemical pActivity 4.35
